PABPN1 (Homo sapiens): relations recorded in curated interaction databases

PABPN1 interacts with ABCF1 (BioGRID) [PMID 35831314]; ACE2 (BioGRID) [PMID 34709727]; ACTB (BioGRID) [PMID 35831314]; ACTC1 (BioGRID) [PMID 30890647]; ACTN4 (BioGRID) [PMID 35831314]; AGO2 (BioGRID) [PMID 35831314]; ANXA1 (IntAct) [PMID 23754495]; ARHGAP21 (BioGRID) [PMID 32203420]; ARHGAP22 (IntAct/BioGRID) [PMID 32203420]; ARHGAP42 (BioGRID) [PMID 32203420]; ARHGEF6 (BioGRID) [PMID 32203420]; ARIH2 (BioGRID) [PMID 24486325, 31253590]; ASXL2 (BioGRID) [PMID 33995658]; ATF1 (BioGRID) [PMID 29884807, 35271311]; ATG13 (BioGRID) [PMID 35271311]; ATG16L1 (BioGRID) [PMID 30196744]; ATR (IntAct/BioGRID) [PMID 25852190]; ATXN2 (BioGRID) [PMID 35831314]; BACH1 (IntAct/BioGRID) [PMID 26496610]; BCLAF1 (IntAct/BioGRID) [PMID 26496610]; BIRC3 (BioGRID) [PMID 30948266]; BMI1 (IntAct/BioGRID) [PMID 24457600, 34316702]; BRD2 (BioGRID) [PMID 30554943]; BRD3 (BioGRID) [PMID 30554943]; BRD4 (BioGRID) [PMID 30554943, 31239290, 32416067].
PABPN1 interacts with BSG (BioGRID) [PMID 34709727]; CAND1 (IntAct/BioGRID) [PMID 21145461]; CARM1 (BioGRID) [PMID 11850402]; CCDC9 (BioGRID) [PMID 33961781]; CCP110 (IntAct) [PMID 35709258]; CDK9 (BioGRID) [PMID 26209609]; CENPO (IntAct/BioGRID) [PMID 26496610]; CEP170 (IntAct) [PMID 35709258]; CEP63 (IntAct) [PMID 35709258]; CFTR (IntAct) [PMID 36012204]; CIT (BioGRID) [PMID 31586073]; CLEC4D (BioGRID) [PMID 34709727]; COA7 (BioGRID) [PMID 35831314]; COPS5 (IntAct/BioGRID) [PMID 21145461]; CPSF6 (BioGRID) [PMID 35271311]; CPSF7 (BioGRID) [PMID 35831314]; CUL1 (IntAct/BioGRID) [PMID 21145461]; CUL2 (IntAct/BioGRID) [PMID 21145461]; CUL3 (IntAct/BioGRID) [PMID 21145461]; CUL5 (IntAct/BioGRID) [PMID 21145461]; DDX21 (BioGRID) [PMID 35271311]; DDX3X (IntAct) [PMID 23986595]; DDX6 (IntAct) [PMID 23986595]; DHX9 (IntAct/BioGRID) [PMID 23986595, 35271311, 35831314]; DIAPH1 (IntAct/BioGRID) [PMID 26496610].
PABPN1 interacts with DLG1 (IntAct) [PMID 29144123, 30126976]; DNAJB4 (IntAct/BioGRID) [PMID 11371506]; DOT1L (BioGRID) [PMID 35850772]; DUSP1 (IntAct/BioGRID) [PMID 31980649]; EED (BioGRID) [PMID 24457600]; EIF6 (BioGRID) [PMID 26344197]; ELAVL1 (BioGRID) [PMID 19322201]; EMC9 (BioGRID) [PMID 35271311]; ENY2 (BioGRID) [PMID 35271311]; EP300 (BioGRID) [PMID 33742100]; EPRS1 (BioGRID) [PMID 35831314]; EWSR1 (BioGRID) [PMID 24999758]; EZH2 (BioGRID) [PMID 36517590]; FAM120A (BioGRID) [PMID 33961781]; FANCD2 (BioGRID) [PMID 31180492]; FGD1 (IntAct/BioGRID) [PMID 32203420]; FURIN (BioGRID) [PMID 34709727]; FUS (BioGRID) [PMID 29884807, 35271311]; FZR1 (BioGRID) [PMID 33306668]; GABARAPL1 (IntAct) [PMID 20562859]; GABARAPL2 (IntAct) [PMID 20562859]; GAPDH (BioGRID) [PMID 22939629, 35831314]; GLE1 (BioGRID) [PMID 32460013]; H4C1 (BioGRID) [PMID 30804502]; H4C11 (BioGRID) [PMID 30804502].
PABPN1 interacts with H4C12 (BioGRID) [PMID 30804502]; H4C13 (BioGRID) [PMID 30804502]; H4C14 (BioGRID) [PMID 30804502]; H4C15 (BioGRID) [PMID 30804502]; H4C16 (BioGRID) [PMID 30804502]; H4C2 (BioGRID) [PMID 30804502]; H4C3 (BioGRID) [PMID 30804502]; H4C4 (BioGRID) [PMID 30804502]; H4C5 (BioGRID) [PMID 30804502]; H4C6 (BioGRID) [PMID 30804502]; H4C8 (BioGRID) [PMID 30804502]; H4C9 (BioGRID) [PMID 30804502]; HDLBP (BioGRID) [PMID 36244648]; HNF4A (BIND) [PMID 14988562]; HNRNPA1 (BioGRID/HPRD) [PMID 12945950, 35831314]; HNRNPA2B1 (BioGRID) [PMID 35831314]; HNRNPAB (BioGRID) [PMID 12945950, 35831314]; HNRNPD (BioGRID) [PMID 35831314]; HNRNPH1 (BioGRID) [PMID 26760575]; HNRNPL (BioGRID) [PMID 35271311, 35831314]; HNRNPR (BioGRID) [PMID 35831314]; HNRNPU (BioGRID) [PMID 35831314]; HSF1 (BioGRID) [PMID 35831314]; HSP90AA1 (BioGRID) [PMID 26414348]; HSPA1A (BioGRID) [PMID 35831314].
PABPN1 interacts with HSPA1B (BioGRID) [PMID 35831314]; HSPA4 (BioGRID) [PMID 26414348]; HSPA7 (BioGRID) [PMID 35831314]; HSPA8 (BioGRID) [PMID 35831314]; IGF2BP2 (IntAct) [PMID 23986595]; IL7R (BioGRID) [PMID 23151878]; ILF2 (IntAct/BioGRID) [PMID 23986595, 35831314]; ILF3 (IntAct/BioGRID) [PMID 23986595, 35831314]; INS (BioGRID) [PMID 32457219]; ITSN2 (BioGRID) [PMID 32203420]; JUN (IntAct) [PMID 25609649]; KAT6A (BioGRID) [PMID 33995658]; KIF14 (BioGRID) [PMID 31586073]; LARP1 (IntAct) [PMID 23986595]; LARP7 (BioGRID) [PMID 29845934]; LATS1 (BioGRID) [PMID 24107629]; LIN28A (IntAct) [PMID 34816099]; LINC00839 (BioGRID) [PMID 30631154]; LTK (IntAct/BioGRID) [PMID 35384245]; MAP4 (BioGRID) [PMID 35271311]; MEN1 (BioGRID) [PMID 35850772]; MET (IntAct/BioGRID) [PMID 35384245]; MKRN2 (BioGRID) [PMID 32460013]; MKRN3 (BioGRID) [PMID 32460013]; MRPL40 (BioGRID) [PMID 35831314].
PABPN1 interacts with MYC (BioGRID) [PMID 29467282, 35013218, 36424410]; MYCBP2 (IntAct/BioGRID) [PMID 21653829]; MYCN (BioGRID) [PMID 35013218]; MYOD1 (BioGRID) [PMID 11371506]; NBEAL2 (IntAct) [PMID 29187380]; NCAPH (BioGRID) [PMID 35271311]; NCBP1 (IntAct/DIP/BioGRID) [PMID 23665581, 32960270, 35831314]; NCBP2 (IntAct) [PMID 32960270]; NCBP3 (IntAct) [PMID 26382858, 32960270]; NCL (BioGRID) [PMID 35831314]; NFX1 (BioGRID) [PMID 32460013]; NKAPD1 (IntAct/BioGRID) [PMID 28514442, 33961781]; NPM1 (IntAct) [PMID 21822216]; NRP1 (BioGRID) [PMID 34709727]; NSRP1 (BioGRID) [PMID 35831314]; NTRK1 (BioGRID) [PMID 25921289]; NUDCD2 (BioGRID) [PMID 32665550]; NUP37 (IntAct/BioGRID) [PMID 24981860]; NUP42 (BioGRID) [PMID 33961781]; OGT (BioGRID) [PMID 32994395]; OSGEP (BioGRID) [PMID 35831314]; PA2G4 (IntAct) [PMID 15064750]; PAAF1 (BioGRID) [PMID 35831314]; PABPC1 (IntAct/DIP/BioGRID) [PMID 23665581, 35831314]; PABPC4 (BioGRID) [PMID 35831314].
PABPN1 interacts with PABPC5 (BioGRID) [PMID 33961781]; PCNA (IntAct/BioGRID) [PMID 26496610]; PDHA1 (IntAct/BioGRID) [PMID 29128334]; PDZD8 (BioGRID) [PMID 35271311]; PHB1 (BioGRID) [PMID 27025967]; PINK1 (BioGRID) [PMID 31300519]; PLEKHA4 (BioGRID) [PMID 31091453]; PPP1CA (IntAct) [PMID 25593058]; PRC1 (BioGRID) [PMID 31586073]; PRMT1 (BioGRID) [PMID 34728620]; PRMT3 (HPRD) [PMID 10224081]; PTPN11 (IntAct) [PMID 35384245]; RAF1 (BioGRID) [PMID 36244648]; RANBP9 (BioGRID) [PMID 35833506]; RB1 (IntAct) [PMID 20195357]; RBM33 (BioGRID) [PMID 35271311]; RBM39 (BioGRID) [PMID 28302793, 35271311]; RBM45 (IntAct/BioGRID) [PMID 26979993]; RBM8A (BioGRID) [PMID 35271311]; RC3H1 (BioGRID) [PMID 26170170]; RECQL4 (BioGRID) [PMID 29229926]; RNF31 (BioGRID) [PMID 27545878]; RO60 (BioGRID) [PMID 35831314]; RPLP0 (BioGRID) [PMID 35831314]; RPN2 (BioGRID) [PMID 36168628].
PABPN1 interacts with RPS3 (BioGRID) [PMID 35831314]; RPS3A (BioGRID) [PMID 35831314]; RPS9 (BioGRID) [PMID 35831314]; RRP1B (IntAct) [PMID 20926688]; SF3A1 (BioGRID) [PMID 35271311]; SMARCA4 (IntAct/BioGRID) [PMID 11371506]; SNRNP70 (BioGRID) [PMID 29802200]; SNRPA (BioGRID) [PMID 35271311]; SNRPB (BioGRID) [PMID 35271311]; SNRPC (BioGRID) [PMID 35271311]; SNW1 (IntAct/BioGRID/HPRD) [PMID 11371506, 20467437]; SOS2 (BioGRID) [PMID 32203420]; SOX2 (BioGRID) [PMID 34732716]; SOX5 (IntAct/BioGRID) [PMID 35140242]; SOX6 (IntAct/BioGRID) [PMID 35140242]; SSRP1 (BioGRID) [PMID 35271311]; ST13 (BioGRID) [PMID 26414348]; STAU1 (BioGRID/HPRD) [PMID 15121898, 23125841, 30948266]; STUB1 (BioGRID) [PMID 26414348]; SUZ12 (BioGRID) [PMID 24457600]; SYNCRIP (BioGRID) [PMID 35831314]; TARDBP (BioGRID) [PMID 20720006]; THOC2 (IntAct) [PMID 26496610]; TLX2 (IntAct/BioGRID) [PMID 35140242]; TMEM63B (IntAct/BioGRID) [PMID 26496610].
PABPN1 interacts with TMPRSS2 (BioGRID) [PMID 34709727]; TNPO1 (BioGRID/HPRD) [PMID 10688363]; TOP1 (BioGRID) [PMID 35271311]; TOP3B (BioGRID) [PMID 34709727]; TRIM14 (BioGRID) [PMID 29053956]; TRIM25 (IntAct/BioGRID) [PMID 22810585, 29117863]; TRIM67 (BioGRID) [PMID 36215168]; U2AF2 (BioGRID) [PMID 26641092]; UBC (BioGRID) [PMID 16196087]; UBE2O (BioGRID) [PMID 36273042]; UBE3A (BioGRID) [PMID 29511261]; UFL1 (BioGRID) [PMID 32807901]; UPF1 (IntAct/DIP) [PMID 23665581]; USP5 (BioGRID) [PMID 35831314]; WDR5 (BioGRID) [PMID 33022573]; YBX1 (IntAct/BioGRID) [PMID 23986595, 35831314]; YWHAQ (BioGRID) [PMID 15161933]; YWHAZ (IntAct) [PMID 15161933]; ZC3H11A (BioGRID) [PMID 33961781]; ZC3H18 (BioGRID) [PMID 29298432]; ZRANB1 (BioGRID) [PMID 35944360].
PABPN1 is in a complex with MTREX (IntAct) [PMID 14681455, 31950173, 35048984]; RBM26 (IntAct) [PMID 14681455, 31950173, 35048984]; RBM27 (IntAct) [PMID 14681455, 31950173, 35048984]; ZC3H3 (IntAct) [PMID 14681455, 31950173, 35048984]; ZFC3H1 (IntAct) [PMID 14681455, 31950173, 35048984].